hypophosphatemic nephrolithiasis/osteoporosis 1
Homo sapiens, Rat Genome Database disease ontology annotations

A hypophosphatemic nephrolithiasis/osteoporosis that has material basis in heterozygous mutation in the SLC34A1 gene on chromosome 5q35.

Identifier: DOID:0080077
Synonyms: NPHLOP1
Parent terms: is a autosomal dominant disease; is a hypophosphatemic nephrolithiasis/osteoporosis
Evidence codes: IAGP association of genotype and phenotype

Genes annotated directly (2):
- SLC34A1 (solute carrier family 34 member 1): IAGP from ClinVar; IAGP from OMIM; IAGP from ClinVar PMID:12324554; 8 more
- SLC5A2 (solute carrier family 5 member 2): IAGP from ClinVar PMID:25741868
